Organism: Homo sapiens
Source: miEAA, miRBase Seed family mature

microRNAs (2):
hsa-miR-380-5p, hsa-miR-563

microRNA set: GGUUGAC
